GO term: RNA polymerase III core binding
Species: Saccharomyces cerevisiae S288C
Database: Gene Ontology annotations
Description: Binding to an RNA polymerase III core enzyme, a multisubunit eukaryotic nuclear RNA polymerase typically composed of seventeen subunits.
Identifier: GO:0000994
Parent terms: is a RNA polymerase core enzyme binding
Aspect: molecular function
Evidence codes: IBA biological aspect of ancestor; IDA direct assay; IPI physical interaction

Genes annotated directly (2):
- BRF1 (transcription factor TFIIIB subunit BRF1): enables, IDA PMID:7995525; IPI with RPC34 (has input RPC34) PMID:7995525; IDA PMID:9689057
- MAF1 (RNA polymerase III-inhibiting protein MAF1): enables, IDA PMID:16762835; IDA PMID:20887893; IBA
